Organism: Sus scrofa
Source: Gene Ontology annotations
Aspect: molecular function
Evidence codes: IEA electronic annotation

Genes annotated directly (2):
- MSH2 (mutS homolog 2): contributes to, IEA
- MSH3 (mutS homolog 3): contributes to, IEA

GO term: dinucleotide insertion or deletion binding
Binding to a double-stranded DNA region containing a dinucleotide insertion or deletion.
Identifier: GO:0032139
Parent terms: is a DNA insertion or deletion binding
Child terms with annotated genes: dinucleotide repeat insertion binding (2)
